Organism: Sus scrofa
Source: Gene Ontology annotations
Aspect: biological process
Evidence codes: IEA electronic annotation

Genes annotated directly (1):
- TAP2 (transporter 2, ATP binding cassette subfamily B member): involved in, IEA

GO term: peptide antigen transport
The directed movement of a peptide antigen into, out of or within a cell, or between cells, by means of some agent such as a transporter or pore. The peptide antigen is typically, but not always, processed from an endogenous or exogenous protein.
Identifier: GO:0046968
Parent terms: is a peptide transport; part of antigen processing and presentation of peptide antigen
